Organism: Rattus norvegicus
Source: Alliance of Genome Resources disease annotations
Evidence codes: IEA electronic annotation

Associated genes (1):
- Pten (phosphatase and tensin homolog): implicated via orthology, IEA based on Pten (Mmu)

Further genes annotated to more specific terms (4):
- Akt1 (AKT serine/threonine kinase 1)
- Pik3ca (phosphatidylinositol-4,5-bisphosphate 3-kinase, catalytic subunit alpha)
- Klln (killin, p53-regulated DNA replication inhibitor)
- Sec23b (SEC23 B, COPII component)

Disease: Cowden syndrome
A hamartoma syndrome characterized by multiple noncancerous, tumor-like growths (hamartomas) and an increased risk of certain forms of cancer, especially breast, thyroid and endometrium.
Identifier: DOID:6457
Synonyms: CD; cerebellum dysplastic gangliocytoma; cerebellum dysplastic gangliocytomas; Cowden's disease; Cowden's syndrome; Cowden disease
Parent terms: is a hamartoma syndrome
Child terms with annotated genes: Cowden syndrome 1 (1); Cowden syndrome 4 (1); Cowden syndrome 5 (1); Cowden syndrome 6 (1); Cowden syndrome 7 (1)
